Organism: Drosophila melanogaster
Source: Gene Ontology annotations
Aspect: biological process
Evidence codes: IBA biological aspect of ancestor

Genes annotated directly (1):
- Mvb12 (Multivesicular body subunit 12): involved in, IBA

GO term: virus maturation
The refolding and structural rearrangements of virion parts to transition from the intermediate virion to the more mature virion. Maturation usually involves proteolysis events and changes in the folding of the virion proteins. Can occur inside the host cell or after release.
Identifier: GO:0019075
Synonyms: viral maturation
Parent terms: is a viral process; part of viral life cycle
